GO term: rRNA primary transcript binding
Species: Rattus norvegicus
Database: Gene Ontology annotations
Description: Binding to an unprocessed ribosomal RNA transcript.
Identifier: GO:0042134
Synonyms: pre-rRNA binding
Parent terms: is a rRNA binding
Aspect: molecular function
Evidence codes: IBA biological aspect of ancestor; IDA direct assay; IEA electronic annotation; ISO sequence orthology; ISS sequence or structural similarity

Genes annotated directly (5):
- Cavin1 (caveolae associated protein 1): enables, IBA; ISO; ISS PMID:9582279
- Imp4 (IMP U3 small nucleolar ribonucleoprotein 4): enables, IEA; IBA
- Lipe (lipase E, hormone sensitive type): enables, ISS PMID:9582279
- Nucleolin (nucleolin multifunctional protein): enables, IDA PMID:3790520
- Rpf1 (ribosome production factor 1): enables, IEA; IBA
